Organism: Homo sapiens
Source: miEAA, miRPathDB GO Biological process mature

microRNAs (48):
- hsa-miR-494-3p
- hsa-miR-181a-5p
- hsa-miR-378e
- hsa-miR-101-3p
- hsa-miR-218-5p
- hsa-miR-548d-3p
- hsa-miR-21-5p
- hsa-miR-126-3p
- hsa-miR-378i
- hsa-miR-378d
- hsa-miR-548bb-3p
- hsa-miR-96-5p
- hsa-miR-221-3p
- hsa-miR-214-3p
- hsa-miR-34a-5p
- hsa-miR-378b
- hsa-miR-3927-5p
- hsa-let-7g-3p
- hsa-miR-138-5p
- hsa-miR-199a-5p
- hsa-miR-22-3p
- hsa-miR-422a
- hsa-miR-200b-3p
- hsa-miR-15a-5p
- hsa-miR-378h
- hsa-miR-199a-3p
- hsa-miR-144-3p
- hsa-miR-135a-5p
- hsa-miR-16-5p
- hsa-miR-429
- hsa-miR-222-3p
- hsa-miR-548ac
- hsa-miR-29b-3p
- hsa-miR-574-3p
- hsa-miR-125a-5p
- hsa-miR-205-5p
- hsa-miR-548z
- hsa-miR-133b
- hsa-miR-125b-5p
- hsa-miR-130a-3p
- hsa-miR-548h-3p
- hsa-miR-206
- hsa-miR-155-5p
- hsa-miR-451a
- hsa-miR-378f
- hsa-miR-200c-3p
- hsa-miR-15b-5p
- hsa-miR-143-3p

microRNA set: multicellular organismal reproductive process
